Disease: leukoencephalopathy, progressive, with ovarian failure
Species: Homo sapiens
Database: GenCC gene-disease validity submissions
Identifier: MONDO:0014387

Genes (1):
- AARS2 (alanyl-tRNA synthetase 2, mitochondrial): moderate (autosomal recessive, Ambry Genetics); strong (autosomal recessive, Labcorp Genetics (formerly Invitae)) PMID:24808023 PMID:27749956; definitive (autosomal recessive, Laboratory for Molecular Medicine); strong (autosomal recessive, PanelApp Australia) PMID:34285876 PMID:35084689
